SMARCC1 (SWI/SNF related BAF chromatin remodeling complex subunit C1) (part 4 of 9)
Homo sapiens, GTRD 20.06

Method: at least one ChIP-seq meta-cluster of the factor in the promoter, -1000 to +100 bp from the transcription start site

Bound genes, continued:
ENSG00000238287 ENSG00000238290 ENSG00000238344 ENSG00000238755 ENSG00000239293 ENSG00000239332 ENSG00000239351 ENSG00000239405 ENSG00000239408 ENSG00000239445 ENSG00000239523 ENSG00000239552 ENSG00000239556 ENSG00000239569 ENSG00000239614 ENSG00000239622 ENSG00000239641 ENSG00000239706 ENSG00000239719 ENSG00000239828 ENSG00000239881 ENSG00000239899 ENSG00000239911 ENSG00000239919 ENSG00000239944
ENSG00000239967 ENSG00000239969 ENSG00000239985 ENSG00000240006 ENSG00000240050 ENSG00000240063 ENSG00000240163 ENSG00000240216 ENSG00000240338 ENSG00000240427 ENSG00000240429 ENSG00000240520 ENSG00000240524 ENSG00000240579 ENSG00000240666 ENSG00000240667 ENSG00000240708 ENSG00000240759 ENSG00000240774 ENSG00000240790 ENSG00000240793 ENSG00000240875 ENSG00000241098 ENSG00000241143 ENSG00000241146
ENSG00000241228 ENSG00000241353 ENSG00000241383 ENSG00000241416 ENSG00000241456 ENSG00000241539 ENSG00000241622 ENSG00000241690 ENSG00000241721 ENSG00000241767 ENSG00000241810 ENSG00000241825 ENSG00000241907 ENSG00000241990 ENSG00000242073 ENSG00000242111 ENSG00000242119 ENSG00000242136 ENSG00000242147 ENSG00000242154 ENSG00000242162 ENSG00000242180 ENSG00000242242 ENSG00000242244 ENSG00000242246
ENSG00000242267 ENSG00000242337 ENSG00000242387 ENSG00000242390 ENSG00000242444 ENSG00000242561 ENSG00000242735 ENSG00000242737 ENSG00000242759 ENSG00000242770 ENSG00000242791 ENSG00000242797 ENSG00000242816 ENSG00000242849 ENSG00000242911 ENSG00000243022 ENSG00000243024 ENSG00000243027 ENSG00000243193 ENSG00000243243 ENSG00000243280 ENSG00000243287 ENSG00000243300 ENSG00000243402 ENSG00000243440
ENSG00000243479 ENSG00000243491 ENSG00000243494 ENSG00000243501 ENSG00000243620 ENSG00000243621 ENSG00000243635 ENSG00000243675 ENSG00000243766 ENSG00000243822 ENSG00000243832 ENSG00000243939 ENSG00000243961 ENSG00000243993 ENSG00000244031 ENSG00000244036 ENSG00000244039 ENSG00000244060 ENSG00000244061 ENSG00000244062 ENSG00000244124 ENSG00000244153 ENSG00000244167 ENSG00000244199 ENSG00000244239
ENSG00000244247 ENSG00000244255 ENSG00000244265 ENSG00000244283 ENSG00000244286 ENSG00000244300 ENSG00000244301 ENSG00000244313 ENSG00000244479 ENSG00000244480 ENSG00000244513 ENSG00000244541 ENSG00000244560 ENSG00000244573 ENSG00000244619 ENSG00000244627 ENSG00000244642 ENSG00000244649 ENSG00000244668 ENSG00000244676 ENSG00000244717 ENSG00000244879 ENSG00000245059 ENSG00000245112 ENSG00000245156
ENSG00000245281 ENSG00000245322 ENSG00000245330 ENSG00000245385 ENSG00000245468 ENSG00000245526 ENSG00000245552 ENSG00000245694 ENSG00000245750 ENSG00000245768 ENSG00000245904 ENSG00000245910 ENSG00000245958 ENSG00000246095 ENSG00000246250 ENSG00000246263 ENSG00000246323 ENSG00000246334 ENSG00000246560 ENSG00000246596 ENSG00000246877 ENSG00000246889 ENSG00000246898 ENSG00000246982 ENSG00000247199
ENSG00000247311 ENSG00000247317 ENSG00000247324 ENSG00000247373 ENSG00000247381 ENSG00000247570 ENSG00000247699 ENSG00000247735 ENSG00000247844 ENSG00000247872 ENSG00000247993 ENSG00000248050 ENSG00000248092 ENSG00000248101 ENSG00000248117 ENSG00000248121 ENSG00000248127 ENSG00000248128 ENSG00000248161 ENSG00000248222 ENSG00000248227 ENSG00000248231 ENSG00000248235 ENSG00000248275 ENSG00000248278
ENSG00000248288 ENSG00000248334 ENSG00000248351 ENSG00000248375 ENSG00000248397 ENSG00000248456 ENSG00000248458 ENSG00000248493 ENSG00000248503 ENSG00000248515 ENSG00000248528 ENSG00000248538 ENSG00000248539 ENSG00000248552 ENSG00000248577 ENSG00000248578 ENSG00000248585 ENSG00000248587 ENSG00000248626 ENSG00000248637 ENSG00000248651 ENSG00000248652 ENSG00000248682 ENSG00000248687 ENSG00000248692
ENSG00000248693 ENSG00000248727 ENSG00000248740 ENSG00000248807 ENSG00000248821 ENSG00000248846 ENSG00000248861 ENSG00000248878 ENSG00000248884 ENSG00000248903 ENSG00000248911 ENSG00000248925 ENSG00000248926 ENSG00000248949 ENSG00000248986 ENSG00000248993 ENSG00000248996 ENSG00000248999 ENSG00000249026 ENSG00000249055 ENSG00000249057 ENSG00000249069 ENSG00000249085 ENSG00000249096 ENSG00000249112
ENSG00000249116 ENSG00000249129 ENSG00000249141 ENSG00000249152 ENSG00000249157 ENSG00000249189 ENSG00000249209 ENSG00000249216 ENSG00000249240 ENSG00000249249 ENSG00000249253 ENSG00000249262 ENSG00000249307 ENSG00000249332 ENSG00000249333 ENSG00000249334 ENSG00000249353 ENSG00000249357 ENSG00000249359 ENSG00000249368 ENSG00000249372 ENSG00000249378 ENSG00000249407 ENSG00000249421 ENSG00000249423
ENSG00000249433 ENSG00000249494 ENSG00000249514 ENSG00000249519 ENSG00000249539 ENSG00000249540 ENSG00000249572 ENSG00000249590 ENSG00000249599 ENSG00000249623 ENSG00000249650 ENSG00000249669 ENSG00000249673 ENSG00000249679 ENSG00000249692 ENSG00000249721 ENSG00000249738 ENSG00000249740 ENSG00000249741 ENSG00000249743 ENSG00000249755 ENSG00000249761 ENSG00000249773 ENSG00000249774 ENSG00000249776
ENSG00000249786 ENSG00000249806 ENSG00000249820 ENSG00000249834 ENSG00000249843 ENSG00000249846 ENSG00000249876 ENSG00000249881 ENSG00000249887 ENSG00000249898 ENSG00000249930 ENSG00000249967 ENSG00000249981 ENSG00000249985 ENSG00000249996 ENSG00000250017 ENSG00000250027 ENSG00000250039 ENSG00000250049 ENSG00000250061 ENSG00000250068 ENSG00000250091 ENSG00000250099 ENSG00000250103 ENSG00000250115
ENSG00000250129 ENSG00000250159 ENSG00000250195 ENSG00000250222 ENSG00000250243 ENSG00000250244 ENSG00000250247 ENSG00000250250 ENSG00000250257 ENSG00000250264 ENSG00000250271 ENSG00000250282 ENSG00000250299 ENSG00000250309 ENSG00000250322 ENSG00000250331 ENSG00000250332 ENSG00000250339 ENSG00000250341 ENSG00000250343 ENSG00000250344 ENSG00000250349 ENSG00000250354 ENSG00000250362 ENSG00000250381
ENSG00000250385 ENSG00000250387 ENSG00000250400 ENSG00000250403 ENSG00000250411 ENSG00000250432 ENSG00000250437 ENSG00000250458 ENSG00000250488 ENSG00000250508 ENSG00000250519 ENSG00000250529 ENSG00000250564 ENSG00000250566 ENSG00000250599 ENSG00000250600 ENSG00000250602 ENSG00000250622 ENSG00000250629 ENSG00000250634 ENSG00000250644 ENSG00000250645 ENSG00000250651 ENSG00000250654 ENSG00000250678
ENSG00000250692 ENSG00000250705 ENSG00000250727 ENSG00000250740 ENSG00000250756 ENSG00000250762 ENSG00000250767 ENSG00000250770 ENSG00000250771 ENSG00000250778 ENSG00000250815 ENSG00000250850 ENSG00000250891 ENSG00000250910 ENSG00000250914 ENSG00000250922 ENSG00000250929 ENSG00000250938 ENSG00000250979 ENSG00000250984 ENSG00000250986 ENSG00000250999 ENSG00000251003 ENSG00000251011 ENSG00000251015
ENSG00000251026 ENSG00000251079 ENSG00000251118 ENSG00000251131 ENSG00000251151 ENSG00000251161 ENSG00000251182 ENSG00000251203 ENSG00000251209 ENSG00000251215 ENSG00000251229 ENSG00000251235 ENSG00000251249 ENSG00000251253 ENSG00000251279 ENSG00000251284 ENSG00000251291 ENSG00000251298 ENSG00000251301 ENSG00000251308 ENSG00000251309 ENSG00000251317 ENSG00000251322 ENSG00000251357 ENSG00000251363
ENSG00000251396 ENSG00000251405 ENSG00000251424 ENSG00000251435 ENSG00000251437 ENSG00000251445 ENSG00000251461 ENSG00000251464 ENSG00000251483 ENSG00000251484 ENSG00000251492 ENSG00000251508 ENSG00000251518 ENSG00000251521 ENSG00000251526 ENSG00000251535 ENSG00000251537 ENSG00000251569 ENSG00000251583 ENSG00000251584 ENSG00000251591 ENSG00000251604 ENSG00000251605 ENSG00000251614 ENSG00000251627
ENSG00000251661 ENSG00000251670 ENSG00000251675 ENSG00000251682 ENSG00000251802 ENSG00000252011 ENSG00000252139 ENSG00000252192 ENSG00000252200 ENSG00000252211 ENSG00000252238 ENSG00000252249 ENSG00000252284 ENSG00000252291 ENSG00000252296 ENSG00000252409 ENSG00000252410 ENSG00000252473 ENSG00000252569 ENSG00000252719 ENSG00000252762 ENSG00000252787 ENSG00000252804 ENSG00000252850 ENSG00000253049
ENSG00000253105 ENSG00000253111 ENSG00000253118 ENSG00000253120 ENSG00000253125 ENSG00000253133 ENSG00000253135 ENSG00000253172 ENSG00000253173 ENSG00000253178 ENSG00000253181 ENSG00000253186 ENSG00000253196 ENSG00000253217 ENSG00000253226 ENSG00000253227 ENSG00000253234 ENSG00000253242 ENSG00000253244 ENSG00000253257 ENSG00000253258 ENSG00000253261 ENSG00000253264 ENSG00000253266 ENSG00000253273
ENSG00000253290 ENSG00000253320 ENSG00000253330 ENSG00000253348 ENSG00000253355 ENSG00000253374 ENSG00000253377 ENSG00000253379 ENSG00000253383 ENSG00000253385 ENSG00000253390 ENSG00000253394 ENSG00000253395 ENSG00000253396 ENSG00000253421 ENSG00000253428 ENSG00000253438 ENSG00000253445 ENSG00000253455 ENSG00000253465 ENSG00000253477 ENSG00000253481 ENSG00000253507 ENSG00000253535 ENSG00000253543
ENSG00000253546 ENSG00000253549 ENSG00000253552 ENSG00000253553 ENSG00000253563 ENSG00000253582 ENSG00000253603 ENSG00000253606 ENSG00000253618 ENSG00000253623 ENSG00000253630 ENSG00000253633 ENSG00000253653 ENSG00000253654 ENSG00000253665 ENSG00000253669 ENSG00000253677 ENSG00000253688 ENSG00000253695 ENSG00000253698 ENSG00000253702 ENSG00000253720 ENSG00000253771 ENSG00000253810 ENSG00000253813
ENSG00000253819 ENSG00000253821 ENSG00000253822 ENSG00000253823 ENSG00000253852 ENSG00000253865 ENSG00000253882 ENSG00000253884 ENSG00000253893 ENSG00000253907 ENSG00000253912 ENSG00000253917 ENSG00000253940 ENSG00000253952 ENSG00000253981 ENSG00000254010 ENSG00000254027 ENSG00000254042 ENSG00000254067 ENSG00000254086 ENSG00000254099 ENSG00000254103 ENSG00000254105 ENSG00000254111 ENSG00000254112
ENSG00000254119 ENSG00000254131 ENSG00000254140 ENSG00000254170 ENSG00000254182 ENSG00000254185 ENSG00000254198 ENSG00000254216 ENSG00000254223 ENSG00000254233 ENSG00000254240 ENSG00000254244 ENSG00000254255 ENSG00000254262 ENSG00000254271 ENSG00000254273 ENSG00000254275 ENSG00000254279 ENSG00000254286 ENSG00000254310 ENSG00000254314 ENSG00000254333 ENSG00000254348 ENSG00000254363 ENSG00000254367
ENSG00000254387 ENSG00000254399 ENSG00000254406 ENSG00000254427 ENSG00000254454 ENSG00000254456 ENSG00000254483 ENSG00000254497 ENSG00000254527 ENSG00000254552 ENSG00000254553 ENSG00000254554 ENSG00000254601 ENSG00000254610 ENSG00000254621 ENSG00000254635 ENSG00000254638 ENSG00000254670 ENSG00000254678 ENSG00000254687 ENSG00000254692 ENSG00000254699 ENSG00000254706 ENSG00000254708 ENSG00000254732
ENSG00000254762 ENSG00000254779 ENSG00000254786 ENSG00000254789 ENSG00000254791 ENSG00000254811 ENSG00000254842 ENSG00000254851 ENSG00000254854 ENSG00000254860 ENSG00000254879 ENSG00000254887 ENSG00000254892 ENSG00000254893 ENSG00000254906 ENSG00000254929 ENSG00000254979 ENSG00000255027 ENSG00000255033 ENSG00000255040 ENSG00000255045 ENSG00000255050 ENSG00000255054 ENSG00000255065 ENSG00000255073
ENSG00000255093 ENSG00000255104 ENSG00000255121 ENSG00000255128 ENSG00000255136 ENSG00000255139 ENSG00000255144 ENSG00000255145 ENSG00000255159 ENSG00000255166 ENSG00000255169 ENSG00000255182 ENSG00000255198 ENSG00000255207 ENSG00000255232 ENSG00000255234 ENSG00000255236 ENSG00000255254 ENSG00000255267 ENSG00000255270 ENSG00000255286 ENSG00000255292 ENSG00000255300 ENSG00000255308 ENSG00000255311
ENSG00000255326 ENSG00000255327 ENSG00000255330 ENSG00000255336 ENSG00000255339 ENSG00000255400 ENSG00000255427 ENSG00000255432 ENSG00000255439 ENSG00000255443 ENSG00000255452 ENSG00000255465 ENSG00000255469 ENSG00000255471 ENSG00000255507 ENSG00000255508 ENSG00000255513 ENSG00000255517 ENSG00000255518 ENSG00000255519 ENSG00000255533 ENSG00000255568 ENSG00000255583 ENSG00000255585 ENSG00000255606
ENSG00000255641 ENSG00000255663 ENSG00000255672 ENSG00000255727 ENSG00000255730 ENSG00000255760 ENSG00000255790 ENSG00000255819 ENSG00000255835 ENSG00000255864 ENSG00000255872 ENSG00000255916 ENSG00000255921 ENSG00000255951 ENSG00000255966 ENSG00000255968 ENSG00000255992 ENSG00000256004 ENSG00000256007 ENSG00000256028 ENSG00000256030 ENSG00000256044 ENSG00000256073 ENSG00000256077 ENSG00000256083
ENSG00000256098 ENSG00000256100 ENSG00000256128 ENSG00000256155 ENSG00000256164 ENSG00000256196 ENSG00000256206 ENSG00000256221 ENSG00000256237 ENSG00000256248 ENSG00000256263 ENSG00000256276 ENSG00000256283 ENSG00000256292 ENSG00000256342 ENSG00000256347 ENSG00000256350 ENSG00000256372 ENSG00000256377 ENSG00000256379 ENSG00000256385 ENSG00000256407 ENSG00000256500 ENSG00000256514 ENSG00000256540
ENSG00000256566 ENSG00000256591 ENSG00000256594 ENSG00000256632 ENSG00000256637 ENSG00000256640 ENSG00000256646 ENSG00000256681 ENSG00000256717 ENSG00000256721 ENSG00000256725 ENSG00000256742 ENSG00000256803 ENSG00000256825 ENSG00000256861 ENSG00000256879 ENSG00000256904 ENSG00000256913 ENSG00000256927 ENSG00000256943 ENSG00000256950 ENSG00000256966 ENSG00000256969 ENSG00000256972 ENSG00000256982
ENSG00000256987 ENSG00000256994 ENSG00000257021 ENSG00000257052 ENSG00000257065 ENSG00000257070 ENSG00000257097 ENSG00000257114 ENSG00000257126 ENSG00000257129 ENSG00000257135 ENSG00000257137 ENSG00000257155 ENSG00000257193 ENSG00000257221 ENSG00000257228 ENSG00000257252 ENSG00000257271 ENSG00000257296 ENSG00000257303 ENSG00000257319 ENSG00000257327 ENSG00000257336 ENSG00000257341 ENSG00000257345
ENSG00000257355 ENSG00000257379 ENSG00000257426 ENSG00000257433 ENSG00000257464 ENSG00000257477 ENSG00000257488 ENSG00000257489 ENSG00000257497 ENSG00000257512 ENSG00000257520 ENSG00000257531 ENSG00000257545 ENSG00000257580 ENSG00000257582 ENSG00000257622 ENSG00000257649 ENSG00000257668 ENSG00000257718 ENSG00000257720 ENSG00000257725 ENSG00000257763 ENSG00000257767 ENSG00000257800 ENSG00000257808
ENSG00000257818 ENSG00000257820 ENSG00000257830 ENSG00000257839 ENSG00000257878 ENSG00000257896 ENSG00000257906 ENSG00000257912 ENSG00000257920 ENSG00000257921 ENSG00000257924 ENSG00000257953 ENSG00000257989 ENSG00000258017 ENSG00000258048 ENSG00000258051 ENSG00000258072 ENSG00000258077 ENSG00000258082 ENSG00000258086 ENSG00000258101 ENSG00000258104 ENSG00000258130 ENSG00000258179 ENSG00000258184
ENSG00000258186 ENSG00000258193 ENSG00000258197 ENSG00000258224 ENSG00000258230 ENSG00000258253 ENSG00000258256 ENSG00000258271 ENSG00000258285 ENSG00000258290 ENSG00000258311 ENSG00000258325 ENSG00000258358 ENSG00000258380 ENSG00000258384 ENSG00000258404 ENSG00000258417 ENSG00000258427 ENSG00000258446 ENSG00000258457 ENSG00000258465 ENSG00000258469 ENSG00000258474 ENSG00000258476 ENSG00000258485
ENSG00000258493 ENSG00000258503 ENSG00000258504 ENSG00000258507 ENSG00000258529 ENSG00000258531 ENSG00000258539 ENSG00000258552 ENSG00000258566 ENSG00000258568 ENSG00000258569 ENSG00000258590 ENSG00000258591 ENSG00000258592 ENSG00000258595 ENSG00000258599 ENSG00000258605 ENSG00000258615 ENSG00000258620 ENSG00000258623 ENSG00000258629 ENSG00000258633 ENSG00000258636 ENSG00000258653 ENSG00000258655
ENSG00000258657 ENSG00000258658 ENSG00000258665 ENSG00000258674 ENSG00000258677 ENSG00000258689 ENSG00000258691 ENSG00000258694 ENSG00000258704 ENSG00000258711 ENSG00000258728 ENSG00000258734 ENSG00000258740 ENSG00000258741 ENSG00000258748 ENSG00000258752 ENSG00000258754 ENSG00000258773 ENSG00000258774 ENSG00000258777 ENSG00000258790 ENSG00000258793 ENSG00000258813 ENSG00000258851 ENSG00000258881
ENSG00000258887 ENSG00000258892 ENSG00000258897 ENSG00000258924 ENSG00000258925 ENSG00000258941 ENSG00000258955 ENSG00000258957 ENSG00000258982 ENSG00000258989 ENSG00000258993 ENSG00000258998 ENSG00000258999 ENSG00000259003 ENSG00000259023 ENSG00000259053 ENSG00000259054 ENSG00000259059 ENSG00000259060 ENSG00000259066 ENSG00000259068 ENSG00000259080 ENSG00000259084 ENSG00000259088 ENSG00000259098
ENSG00000259108 ENSG00000259115 ENSG00000259117 ENSG00000259130 ENSG00000259132 ENSG00000259155 ENSG00000259164 ENSG00000259171 ENSG00000259215 ENSG00000259228 ENSG00000259231 ENSG00000259235 ENSG00000259238 ENSG00000259242 ENSG00000259251 ENSG00000259265 ENSG00000259269 ENSG00000259273 ENSG00000259275 ENSG00000259279 ENSG00000259280 ENSG00000259285 ENSG00000259287 ENSG00000259288 ENSG00000259300
ENSG00000259301 ENSG00000259315 ENSG00000259316 ENSG00000259319 ENSG00000259320 ENSG00000259347 ENSG00000259348 ENSG00000259349 ENSG00000259353 ENSG00000259354 ENSG00000259363 ENSG00000259370 ENSG00000259372 ENSG00000259375 ENSG00000259380 ENSG00000259404 ENSG00000259409 ENSG00000259424 ENSG00000259433 ENSG00000259441 ENSG00000259452 ENSG00000259467 ENSG00000259474 ENSG00000259475 ENSG00000259489
ENSG00000259490 ENSG00000259498 ENSG00000259522 ENSG00000259557 ENSG00000259562 ENSG00000259564 ENSG00000259577 ENSG00000259579 ENSG00000259580 ENSG00000259595 ENSG00000259602 ENSG00000259609 ENSG00000259621 ENSG00000259630 ENSG00000259637 ENSG00000259641 ENSG00000259642 ENSG00000259657 ENSG00000259675 ENSG00000259685 ENSG00000259687 ENSG00000259692 ENSG00000259699 ENSG00000259700 ENSG00000259702
ENSG00000259709 ENSG00000259712 ENSG00000259717 ENSG00000259720 ENSG00000259738 ENSG00000259742 ENSG00000259750 ENSG00000259753 ENSG00000259763 ENSG00000259784 ENSG00000259786 ENSG00000259788 ENSG00000259826 ENSG00000259827 ENSG00000259838 ENSG00000259843 ENSG00000259846 ENSG00000259856 ENSG00000259863 ENSG00000259867 ENSG00000259905 ENSG00000259910 ENSG00000259943 ENSG00000259953 ENSG00000259984
ENSG00000260000 ENSG00000260005 ENSG00000260007 ENSG00000260018 ENSG00000260057 ENSG00000260081 ENSG00000260093 ENSG00000260101 ENSG00000260113 ENSG00000260123 ENSG00000260148 ENSG00000260156 ENSG00000260170 ENSG00000260173 ENSG00000260209 ENSG00000260213 ENSG00000260219 ENSG00000260233 ENSG00000260239 ENSG00000260249 ENSG00000260265 ENSG00000260274 ENSG00000260281 ENSG00000260282 ENSG00000260285
ENSG00000260317 ENSG00000260328 ENSG00000260338 ENSG00000260342 ENSG00000260347 ENSG00000260350 ENSG00000260352 ENSG00000260404 ENSG00000260411 ENSG00000260420 ENSG00000260430 ENSG00000260443 ENSG00000260450 ENSG00000260455 ENSG00000260459 ENSG00000260475 ENSG00000260479 ENSG00000260488 ENSG00000260493 ENSG00000260498 ENSG00000260519 ENSG00000260526 ENSG00000260537 ENSG00000260549 ENSG00000260565
ENSG00000260572 ENSG00000260584 ENSG00000260608 ENSG00000260622 ENSG00000260624 ENSG00000260641 ENSG00000260650 ENSG00000260657 ENSG00000260669 ENSG00000260702 ENSG00000260714 ENSG00000260729 ENSG00000260735 ENSG00000260742 ENSG00000260774 ENSG00000260778 ENSG00000260782 ENSG00000260803 ENSG00000260806 ENSG00000260815 ENSG00000260837 ENSG00000260851 ENSG00000260870 ENSG00000260874 ENSG00000260899
ENSG00000260908 ENSG00000260910 ENSG00000260924 ENSG00000260927 ENSG00000260943 ENSG00000260944 ENSG00000260990 ENSG00000260992 ENSG00000261002 ENSG00000261029 ENSG00000261045 ENSG00000261054 ENSG00000261067 ENSG00000261071 ENSG00000261094 ENSG00000261130 ENSG00000261147 ENSG00000261197 ENSG00000261202 ENSG00000261215 ENSG00000261220 ENSG00000261226 ENSG00000261227 ENSG00000261235 ENSG00000261242
ENSG00000261259 ENSG00000261332 ENSG00000261348 ENSG00000261349 ENSG00000261416 ENSG00000261420 ENSG00000261423 ENSG00000261427 ENSG00000261431 ENSG00000261437 ENSG00000261439 ENSG00000261458 ENSG00000261459 ENSG00000261471 ENSG00000261485 ENSG00000261487 ENSG00000261496 ENSG00000261514 ENSG00000261522 ENSG00000261553 ENSG00000261574 ENSG00000261575 ENSG00000261595 ENSG00000261604 ENSG00000261606
ENSG00000261612 ENSG00000261635 ENSG00000261645 ENSG00000261691 ENSG00000261717 ENSG00000261727 ENSG00000261759 ENSG00000261804 ENSG00000261821 ENSG00000261832 ENSG00000261868 ENSG00000261882 ENSG00000261884 ENSG00000261886 ENSG00000262001 ENSG00000262097 ENSG00000262099 ENSG00000262235 ENSG00000262294 ENSG00000262302 ENSG00000262304 ENSG00000262420 ENSG00000262481 ENSG00000262519 ENSG00000262560
ENSG00000262583 ENSG00000262587 ENSG00000262619 ENSG00000262633 ENSG00000262660 ENSG00000262681 ENSG00000262691 ENSG00000262703 ENSG00000262708 ENSG00000262728 ENSG00000262772 ENSG00000262810 ENSG00000262831 ENSG00000262879 ENSG00000262903 ENSG00000262953 ENSG00000262962 ENSG00000263020 ENSG00000263063 ENSG00000263082 ENSG00000263212 ENSG00000263237 ENSG00000263293 ENSG00000263307 ENSG00000263312
ENSG00000263370 ENSG00000263551 ENSG00000263620 ENSG00000263627 ENSG00000263648 ENSG00000263682 ENSG00000263709 ENSG00000263809 ENSG00000263873 ENSG00000263884 ENSG00000263917 ENSG00000263934 ENSG00000263963 ENSG00000264031 ENSG00000264057 ENSG00000264058 ENSG00000264070 ENSG00000264093 ENSG00000264116 ENSG00000264138 ENSG00000264148 ENSG00000264187 ENSG00000264193 ENSG00000264289 ENSG00000264300
ENSG00000264345 ENSG00000264373 ENSG00000264404 ENSG00000264443 ENSG00000264488 ENSG00000264538 ENSG00000264545 ENSG00000264575 ENSG00000264589 ENSG00000264668 ENSG00000264714 ENSG00000264772 ENSG00000264813 ENSG00000264834 ENSG00000264845 ENSG00000264914 ENSG00000264920 ENSG00000265008 ENSG00000265015 ENSG00000265028 ENSG00000265118 ENSG00000265136 ENSG00000265179 ENSG00000265257 ENSG00000265293
ENSG00000265313 ENSG00000265316 ENSG00000265342 ENSG00000265428 ENSG00000265451 ENSG00000265698 ENSG00000265758 ENSG00000265794 ENSG00000265798 ENSG00000265818 ENSG00000265863 ENSG00000265888 ENSG00000265907 ENSG00000265982 ENSG00000266013 ENSG00000266036 ENSG00000266050 ENSG00000266086 ENSG00000266149 ENSG00000266202 ENSG00000266282 ENSG00000266302 ENSG00000266304 ENSG00000266306 ENSG00000266312
ENSG00000266373 ENSG00000266441 ENSG00000266473 ENSG00000266501 ENSG00000266527 ENSG00000266575 ENSG00000266604 ENSG00000266673 ENSG00000266794 ENSG00000266824 ENSG00000266844 ENSG00000266865 ENSG00000266885 ENSG00000266891 ENSG00000266904 ENSG00000266910 ENSG00000266913 ENSG00000266929 ENSG00000266933 ENSG00000266950 ENSG00000266955 ENSG00000266959 ENSG00000266969 ENSG00000267001 ENSG00000267002
ENSG00000267022 ENSG00000267036 ENSG00000267047 ENSG00000267059 ENSG00000267082 ENSG00000267110 ENSG00000267120 ENSG00000267121 ENSG00000267125 ENSG00000267135 ENSG00000267140 ENSG00000267144 ENSG00000267145 ENSG00000267146 ENSG00000267147 ENSG00000267165 ENSG00000267168 ENSG00000267173 ENSG00000267174 ENSG00000267179 ENSG00000267188 ENSG00000267191 ENSG00000267228 ENSG00000267239 ENSG00000267245
ENSG00000267261 ENSG00000267265 ENSG00000267268 ENSG00000267278 ENSG00000267280 ENSG00000267282 ENSG00000267287 ENSG00000267292 ENSG00000267299 ENSG00000267314 ENSG00000267318 ENSG00000267321 ENSG00000267322 ENSG00000267325 ENSG00000267332 ENSG00000267334 ENSG00000267335 ENSG00000267340 ENSG00000267348 ENSG00000267360 ENSG00000267375 ENSG00000267385 ENSG00000267395 ENSG00000267408 ENSG00000267416
ENSG00000267422 ENSG00000267432 ENSG00000267446 ENSG00000267452 ENSG00000267471 ENSG00000267472 ENSG00000267475 ENSG00000267477 ENSG00000267487 ENSG00000267506 ENSG00000267512 ENSG00000267517 ENSG00000267518 ENSG00000267519 ENSG00000267530 ENSG00000267532 ENSG00000267533 ENSG00000267550 ENSG00000267552 ENSG00000267561 ENSG00000267581 ENSG00000267582 ENSG00000267591 ENSG00000267594 ENSG00000267595
ENSG00000267598 ENSG00000267604 ENSG00000267618 ENSG00000267623 ENSG00000267629 ENSG00000267642 ENSG00000267653 ENSG00000267658 ENSG00000267662 ENSG00000267676 ENSG00000267692 ENSG00000267693 ENSG00000267699 ENSG00000267716 ENSG00000267717 ENSG00000267733 ENSG00000267737 ENSG00000267740 ENSG00000267750 ENSG00000267751 ENSG00000267756 ENSG00000267760 ENSG00000267764 ENSG00000267778 ENSG00000267786
ENSG00000267827 ENSG00000267852 ENSG00000267858 ENSG00000267905 ENSG00000267952 ENSG00000267980 ENSG00000267986 ENSG00000267990 ENSG00000268015 ENSG00000268053 ENSG00000268061 ENSG00000268107 ENSG00000268133 ENSG00000268149 ENSG00000268153 ENSG00000268157 ENSG00000268163 ENSG00000268173 ENSG00000268186 ENSG00000268230 ENSG00000268266 ENSG00000268267 ENSG00000268364 ENSG00000268400 ENSG00000268505
ENSG00000268510 ENSG00000268595 ENSG00000268643 ENSG00000268742 ENSG00000268744 ENSG00000268750 ENSG00000268758 ENSG00000268784 ENSG00000268790 ENSG00000268849 ENSG00000268858 ENSG00000268869 ENSG00000268870 ENSG00000268889 ENSG00000268938 ENSG00000268997 ENSG00000269014 ENSG00000269019 ENSG00000269026 ENSG00000269038 ENSG00000269054 ENSG00000269095 ENSG00000269107 ENSG00000269110 ENSG00000269139
ENSG00000269145 ENSG00000269243 ENSG00000269303 ENSG00000269307 ENSG00000269352 ENSG00000269388 ENSG00000269403 ENSG00000269419 ENSG00000269460 ENSG00000269476 ENSG00000269514 ENSG00000269516 ENSG00000269533 ENSG00000269546 ENSG00000269552 ENSG00000269588 ENSG00000269590 ENSG00000269622 ENSG00000269637 ENSG00000269646 ENSG00000269680 ENSG00000269681 ENSG00000269749 ENSG00000269755 ENSG00000269761
ENSG00000269859 ENSG00000269896 ENSG00000269921 ENSG00000269945 ENSG00000269954 ENSG00000269961 ENSG00000269966 ENSG00000269968 ENSG00000270024 ENSG00000270069 ENSG00000270084 ENSG00000270093 ENSG00000270111 ENSG00000270136 ENSG00000270149 ENSG00000270177 ENSG00000270192 ENSG00000270202 ENSG00000270209 ENSG00000270252 ENSG00000270255 ENSG00000270269 ENSG00000270299 ENSG00000270301 ENSG00000270316
ENSG00000270321 ENSG00000270322 ENSG00000270330 ENSG00000270332 ENSG00000270343 ENSG00000270344 ENSG00000270352 ENSG00000270412 ENSG00000270413 ENSG00000270419 ENSG00000270427 ENSG00000270433 ENSG00000270435 ENSG00000270495 ENSG00000270500 ENSG00000270504 ENSG00000270513 ENSG00000270549 ENSG00000270562 ENSG00000270575 ENSG00000270587 ENSG00000270591 ENSG00000270604 ENSG00000270605 ENSG00000270607
ENSG00000270620 ENSG00000270652 ENSG00000270673 ENSG00000270705 ENSG00000270718 ENSG00000270745 ENSG00000270761 ENSG00000270775 ENSG00000270798 ENSG00000270811 ENSG00000270842 ENSG00000270846 ENSG00000270856 ENSG00000270859 ENSG00000270861 ENSG00000270866 ENSG00000270868 ENSG00000270874 ENSG00000270876 ENSG00000270889 ENSG00000270896 ENSG00000270954 ENSG00000270966 ENSG00000270969 ENSG00000270977
ENSG00000270982 ENSG00000270996 ENSG00000271002 ENSG00000271040 ENSG00000271048 ENSG00000271086 ENSG00000271094 ENSG00000271099 ENSG00000271109 ENSG00000271119 ENSG00000271190 ENSG00000271192 ENSG00000271200 ENSG00000271222 ENSG00000271253 ENSG00000271284 ENSG00000271335 ENSG00000271361 ENSG00000271380 ENSG00000271395 ENSG00000271399 ENSG00000271418 ENSG00000271430 ENSG00000271443 ENSG00000271474
ENSG00000271482 ENSG00000271484 ENSG00000271486 ENSG00000271495 ENSG00000271536 ENSG00000271538 ENSG00000271558 ENSG00000271576 ENSG00000271581 ENSG00000271600 ENSG00000271616 ENSG00000271618 ENSG00000271631 ENSG00000271680 ENSG00000271707 ENSG00000271714 ENSG00000271727 ENSG00000271741 ENSG00000271758 ENSG00000271779 ENSG00000271784 ENSG00000271793 ENSG00000271849 ENSG00000271853 ENSG00000271855
ENSG00000271857 ENSG00000271874 ENSG00000271880 ENSG00000271888 ENSG00000271894 ENSG00000271918 ENSG00000271938 ENSG00000271949 ENSG00000271959 ENSG00000271980 ENSG00000271991 ENSG00000272002 ENSG00000272053 ENSG00000272057 ENSG00000272081 ENSG00000272086 ENSG00000272104 ENSG00000272139 ENSG00000272145 ENSG00000272146 ENSG00000272162 ENSG00000272170 ENSG00000272172 ENSG00000272192 ENSG00000272195
